# autosomal recessive intellectual developmental disorder 7

Organism: Danio rerio
Source: Alliance of Genome Resources disease annotations
Evidence codes: IEA electronic annotation

An autosomal recessive intellectual developmental disorder that has material basis in homozygous mutation in the TUSC3 gene on chromosome 8p22.

Associated genes (1):
- tusc3 (tumor suppressor candidate 3): implicated via orthology, IEA based on TUSC3 (Hsa)

Identifier: DOID:0081183
Synonyms: intellectual developmental disorder 22; INTELLECTUAL DISABILITY, AUTOSOMAL RECESSIVE 7; mental retardation, autosomal recessive 22; mental retardation, autosomal recessive 7; MRT22; MRT7
Parent terms: is a autosomal recessive intellectual developmental disorder
